# tepal

Organism: Homo sapiens
Source: Harmonizome dataset TISSUES Text-mining Tissue Protein Expression Evidence Scores
Set type: tissue
Association: protein-tissue associations from automated text-mining of biomedical literature
Measurement: association by text-mining

A division of the perianth of a flower having a virtually indistinguishable calyx and corolla, as in tulips and lilies. (BRENDA Tissue and Enzyme Source Ontology, BTO_0001728)

Genes (12):
AP3B2 AP3B1 SEPTIN3 NPW MYB MATK LBR GSR CALM2 CALM3 CALM1 MGAM
